Transcription factor: ANHX (anomalous homeobox)
Species: Homo sapiens
Database: ChEA3 tissue library, ovary
Content: genes co-expressed with the factor in samples of this tissue

Co-expressed genes (300):
PAGE2B, ACTL8, VN1R32P, H2AC21, PFN1P9, RSPO4, PLEKHF1, GAGE12H, MLC1, H4C14, TCHH, DSPP, GGA3, H3C13, FLG, FRG2JP, KRTAP10-1, ANP32CP, OR10AC1, ZNF568, RP11-645C24.4, ZIC1, ZFP64P1, PRSS30P, CRIPAK,
TTC39DP, ZSWIM4, GNRH2, GPR17, H2AC20, PRDM16, KCNJ9, H3C15, H3C14, CYP26C1, H2AC18, CEL, AQP12B, COL6A2, LCNL1, TPO, SNX21, PFKL, H2BC18, CACNA2D2, ZNF513, LBX2, RIPOR3, ZNF316, OVOL3,
PALM3, SYCE1, PRDM15, LTC4S, TLX2, ALG12, RP11-346C16.2, LCE1E, COL6A1, TSPEAR, MUC5B, ESPN, RP11-578F21.2, MADCAM1, RNF224, RP11-405F3.2, WFDC2, EIF3FP1, FZD10, XXCOS-LUCA11.5, RBBP8NL, GAGE12C, GAGE12D, KRTAP10-5, RUNX3,
RP11-707G14.8, KRTAP10-4, PTGER1, LCN8, ADH5P2, H2BC21, RILPL1, MRI1, LAMA5, SUSD2, SLC6A8, TMEM175, ZNF628, RFX1, LRFN3, LMX1B, H2BC4, RBM46, EMC10, SYS1, H1-3, HMGN1P16, PABPC1L, RP11-698E18.1, COA5,
CLDN3, NEURL2, NANOS3, RP11-572P18.2, RP11-512F24.1, H2BC9, KCNT1, SLC35H1, RP11-803A13.1, FSCN2, CALML3, ZNF32, H3C7, CHFR, CTD-2547E10.3, PTPRU, RP11-536C10.21, SLC12A7, CXXC5, MTND6P20, ABHD16B, TP53TG5, SLC2A6, MCF2L, RP11-467N20.7,
SH3TC1, KRT13, H4C8, KRTAP5-8, LRPAP1, UNC93B7, TMEM150B, GPR152, IL4I1, H2AC25, RPL36P4, VWCE, SLC26A1, SRPK3, MGAT3, RP11-613G13.1, RP11-1281K21.2, OR10B1P, NOXA1, UCK1, ACOT8, MC1R, EFEMP2, NPAS3, RAMP1,
AC018892.9, ABHD17AP4, SLC34A3, SECTM1, RP11-537H15.4, RHCG, CLIP3, EPS8L2, PTGDS, ITGB4, RUNX1, C19orf12, ANKRD20A11P, TMEM121, EIF3KP3, LFNG, TNFRSF25, POLR2I, MTCYBP18, COXFA4L2, GPR146, PTH2R, ZNF71, PNMT, ADGRL1,
OR10Q1, ABCD1P3, AP000304.12, ZNF875, ZNF529, HOXB1, PRIMA1, RP11-178C3.7, DOK7, ATN1, ZBTB32, TAS1R1, H2AC7, CC2D1A, TMEM198, CASZ1, PLXNA1, GTPBP6, MTND2P33, PNMA6A, KCNG2, UQCRFS1, REG1CP, MTCO3P7, RPL31P61,
KCNJ12, POU3F3, NTN3, BRME1, SLC25A47P1, H2BC15, LRRC71, JAG2, LRP3, OR51P1P, RP1-43O17.1, SH2D4B, P2RY2, MTND2P30, RP11-147L13.7, TBCB, AUP1, RPL6P9, CICP14, CACNA1B, CHST1, ACTL10, TCF15, OCA2, KRTAP10-3,
CTD-2105E13.6, IGKV2-24, KRT15, TRIM46, PKN1, COX6B2, H2BC5, ADAM8, ZNF345, ADRA2C, UGT2B17, ZDHHC19, AC015922.5, FNDC11, YJU2B, FCGBP, ZSCAN25, DIPK1B, PAQR6, ELOA3P, H1-4, ANAPC5, PRRG2, EIF2AP4, RNASE10,
IDUA, HACL2, DDX12P, BRD4, ULK1, POU6F2, ONECUT1, RP11-475E11.9, TMEM201, RP11-21G15.1, MEX3A, NOSIP, ASPSCR1, PASK, MTND2P19, MTND2P4, RP11-123G9.1, MRGPRX1, LIMS2, RBM38, FAAH, COL9A3, TSLIG3A, ABCD1, PLXNB3,
ARSG, DTX2P1, AVPR2, RP5-1100E15.4, OBSL1, UNC5B, RP11-434D2.11, AF146191.8, TMEM86B, FGD5, UTP3, RP11-262H14.5, TMEM79, SLC6A10P, H4C16, ZBTB45P1, TUBGCP2, SDK2, FERRY3, NCDN, ZIC4, DPM3, PCDHB6, MED15P7, INF2
